Organism: Caenorhabditis elegans
Source: WormEnrichr library Pfam Domains 2019
Set type: genes whose proteins contain a domain or belong to a family

Genes (16):
his-1, his-10, his-14, his-18, his-26, his-28, his-31, his-37, his-38, his-46, his-5, his-50, his-56, his-60, his-64, his-67

Gene set: CENP-T C
